Organism: Homo sapiens
Source: RegNetwork

Targets (12):
- MUC2 (mucin 2, oligomeric mucus/gel-forming)
- MMP9 (matrix metallopeptidase 9)
- PLAUR (plasminogen activator, urokinase receptor)
- NKX3-1 (NK3 homeobox 1)
- CDH1 (cadherin 1)
- KLK3 (kallikrein related peptidase 3)
- AGR2 (anterior gradient 2, protein disulphide isomerase family member)
- SPINK4 (serine peptidase inhibitor Kazal type 4)
- RETNLB (resistin like beta)
- AR (androgen receptor)
- SERPINB5 (serpin family B member 5)
- SQSTM1 (sequestosome 1)

Regulator: SPDEF (SAM pointed domain containing ETS transcription factor)
